Organism: Rattus norvegicus
Source: Rat Genome Database disease ontology annotations
Evidence codes: ISO sequence orthology; ISS sequence or structural similarity

Genes annotated directly (2):
- Xpc (XPC complex subunit, DNA damage recognition and repair factor): ISO from CTD; ISO from OMIM; ISO from ClinVar PMID:10766188; 1 more
- Ercc2 (ERCC excision repair 2, TFIIH core complex helicase subunit): ISO from ClinVar PMID:25741868

Disease: xeroderma pigmentosum group C
A xeroderma pigmentosum characterized by increased propensity to develop malignant melanoma that has material basis in mutation in the XPC gene on chromosome 3p25.
Identifier: DOID:0110844
Synonyms: Xeroderma Pigmentosum, Complementation Group C; xeroderma pigmentosum III; XP3; XPC; XPCC; XP group C
Parent terms: is a xeroderma pigmentosum
